determination of left/right symmetry (GO:0007368)
Drosophila melanogaster, FlyEnrichr library GO Biological Process 2018

Set type: genes annotated to a Gene Ontology biological process

Genes (10):
- tin (tinman)
- bsk (basket)
- Rac1 (Rac1)
- puc (puckered)
- l(2)41Ab (lethal (2) 41Ab)
- Myo61F (Myosin 61F)
- Rho1 (Rho1)
- shg (shotgun)
- Myo31DF (Myosin 31DF)
- Moe (Moesin)
